ZNF800 (zinc finger protein 800)
Homo sapiens, ChEA3 tissue library, colon

Content: genes co-expressed with the factor in samples of this tissue

Co-expressed genes (300):
ZNF644, LTN1, CHD1, ZNF148, WAPL, ZNF451, RAPGEF6, NBAS, ZNF460, PHF3, PHIP, ZNF292, ZNF654, ZBED6, RANBP2, SNX13, SETX, ANKRD13C, ARHGAP5, TRIM33, CEP350, UBA6, RO60, SP3, RALGAPA1,
MORC3, COG5, MED13, FNIP1, ZNF484, ERCC6L2, MLH3, RLF, RNF169, ARID2, TBL1XR1, TMEM33, ARAP2, RIF1, USP45, ARL5A, SCAF8, PCM1, WASHC4, ZMYM1, FAM135A, BDP1, DMXL1, ATR, GAPVD1,
DICER1, UBR3, ZFYVE16, PPP6R3, RB1CC1, RLIM, AFF4, CAND1, RBM15, UBR1, PRR14L, MKLN1, REST, NUFIP2, ACAP2, VWA8, ZBTB41, UBE3A, ALMS1, TRAPPC8, PBRM1, ESCO1, ASCC3, MGA, PTAR1,
KDM7A, PIKFYVE, BIRC6, RC3H1, RSBN1, AQR, FOCAD, PTPN4, BRAF, MED23, CEP120, OPA1, KLHL28, MIS18BP1, LRBA, CDK13, SBNO1, GAS2L3, BAG5, AP4E1, FBXO28, TPR, TOPORS, ZNF510, SMARCAD1,
ZNF782, APC, RBAK, CEP192, RP11-225N10.3, CAPN7, HECTD1, KDM5A, MAN1A2, UHMK1, CCDC186, TENT4B, NEMF, ATAD2B, VPS50, BLTP1, EXOC8, SF3B1, MRPS30, PDZD8, ZFX, TTC21B, AASDH, SLK, PIK3C2A,
FAM185BP, CARNMT1, ATRX, LARP1B, TRIP11, BTAF1, USP9X, NUP58, PLLP, SACK1B, DIP2B, SLC4A7, TNKS, CEP290, USP25, KIF5B, CENPC, ZNF12, PUM1, TRAF6, ICE1, DENND4C, CRYBG3, MTMR6, ZZZ3,
NAA30, FOXN2, PANK3, CWF19L2, CCSER1, HEATR1, GOLGA4, THAP5, IDE, METTL21AP1, RC3H2, ZNF443, RBM27, CEP295, DCP2, USP38, MSH3, RP11-608O8.2, VPS37A, SRFBP1, KIDINS220, ERBIN, BARD1, CLTC, AHCTF1,
TTC3, ZNF81, CCNT1, TRIM23, VPS8, ZNF776, NHLRC2, WRN, CNOT1, SLC39A9, WDR36, TNPO1, SAMD8, MARCHF7, NUP98, SDE2, VPS13C, ZNF236, ZNF721, SRBD1, N4BP2, ZNF587B, ZNF184, ASH1L, MIB1,
USP34, RAB3GAP2, INVS, CHM, CLOCK, TRIP12, MTREX, ATAD5, ITCH, MYO9A, SMAD5, BRD10, EXOC5, ATP11B, SMC5, OSBPL8, PPP4R3A, TMEM184C, ZNF407, ZNF75BP, ZNF124, ZNF770, MYCBP2, RP11-568G11.4, PLCG2,
PLEKHA8, SLF1, USP24, NAA35, ATF2, SPG11, ATP7A, ZNF805, TCF20, SCYL2, APPL1, TPP2, RP5-862P8.2, LRP6, RHOT1, LMBRD2, FANCM, XPO4, MFAP3, TUT7, RASA1, PDS5A, LARP4, FAM185A, ATP6V1A,
ZNF252P, ZFP62, DCAF17, RP11-506H20.2, AC002543.2, FAT1, KNL1, HBS1L, AHI1, AGTPBP1, LNPEP, AC096949.1, SLC38A1, INTS2, FAM133B, NBEAL1, ERCC6, SRPK1, VPS26BP1, PATJ, SLX4IP, ANKRD17, TFRC, CHCHD4P5, RPS6KC1,
MAP3K2, VPS13A, NIPBL, DPP8, PRPF40A, TRIM2, SNX14, KIF20B, AKAP11, LCORL, FHIP1A, ZUP1, AGFG1, BAG4, BCLAF1, DIAPH2, ARID4A, GS1-165B14.2, CSNK1A1, XRN1, UBN2, AFG2A, ZNF398, BLTP3B, SERINC5
